Organism: Rattus norvegicus
Source: Gene Ontology annotations
Aspect: molecular function
Evidence codes: IDA direct assay; IEA electronic annotation; ISO sequence orthology; ISS sequence or structural similarity

Genes annotated directly (8):
- Clec4e (C-type lectin domain family 4, member E): enables, ISS; ISO
- Clec4f (C-type lectin domain family 4, member F): enables, ISO
- Cln3 (CLN3 lysosomal/endosomal transmembrane protein, battenin): enables, ISO
- Gltp: enables, IEA; ISO
- Hmgb1 (high mobility group box 1): enables, IDA PMID:11279268
- Hspa2 (heat shock protein family A (Hsp70) member 2): enables, IEA; ISO
- Plekha8 (pleckstrin homology domain containing A8): enables, ISS; IEA; ISO
- Sell (selectin L): enables, IDA PMID:7678958

Further genes annotated to more specific terms (21):
Gpaa1, Ppt1, Pigu, Lama1, Lamb1, Clip3, Il2, Cel, Cln6, Tpp1, Pigt, Manf, Dpep1, Lamc1, Trem2, Rtn4r, Epdr1, Psap, Thy1, Lyn, Mag

GO term: glycolipid binding
Binding to a glycolipid, any compound containing one or more monosaccharide residues bound by a glycosidic linkage to a hydrophobic group such as an acylglycerol, a sphingoid, a ceramide (N-acylsphingoid) or a prenyl phosphate.
Identifier: GO:0051861
Parent terms: is a lipid binding; is a carbohydrate derivative binding
Child terms with annotated genes: GPI anchor binding (5); glycosphingolipid binding (12); sulfatide binding (6)
